Structure: erythroblast
Species: Danio rerio
Database: Alliance of Genome Resources curated wild-type expression
Description: A nucleated precursor of an erythrocyte.
Identifier: ZFA:0005237
Synonyms: normoblast
Parent terms: is a erythroid lineage cell
Aspect: zebrafish anatomy

Genes expressed here (8):
- bif1.1 (BMP-inhibitory-factor 1.1): (Pharyngula:Prim-5, RNA in situ) PMID:30837221
- gata1a (GATA binding protein 1a): (Segmentation:10-13 somites, RNA in situ) PMID:26578796; (Segmentation:10-13 somites, RNA in situ) PMID:19864643; 9 more
- gfi1aa (growth factor independent 1A transcription repressor a): (Segmentation:20-25 somites, RNA in situ) PMID:27432513
- gfi1b (growth factor independent 1B transcriptional repressor): (Segmentation:10-13 somites, RNA in situ) PMID:27432513; (Pharyngula:Prim-5, RNA in situ) PMID:27432513; 2 more
- hbbe1.1 (hemoglobin beta embryonic-1.1): (Pharyngula:Prim-15, RNA in situ) PMID:29615667; (Pharyngula:Prim-5, RNA in situ) PMID:29615667; 3 more
- hemgn (hemogen): (Pharyngula:Prim-15, RNA in situ) PMID:30097520
- jak2a (Janus kinase 2a): (Pharyngula:Prim-5, RNA in situ) PMID:10515866
- zfpm1 (zinc finger protein, FOG family member 1): (Segmentation:10-13 somites, RNA in situ) PMID:30611731; (Segmentation:14-19 somites, RNA in situ) PMID:30611731
